Disease: Bernard-Soulier syndrome, type A2, autosomal dominant
Species: Homo sapiens
Database: GenCC gene-disease validity submissions
Identifier: MONDO:0007930

Genes (1):
- GP1BA (glycoprotein Ib platelet subunit alpha): strong (autosomal dominant, Labcorp Genetics (formerly Invitae)) PMID:11222377 PMID:19067792; strong (autosomal dominant, PanelApp Australia) PMID:24934643
